microRNA set: NONMMUG020675
Species: Mus musculus
Database: miEAA, NPInter mature

microRNAs (13):
mmu-miR-196a-5p mmu-miR-299b-3p mmu-miR-370-3p mmu-miR-485-5p mmu-miR-181b-5p mmu-miR-218-5p mmu-miR-7002-3p mmu-miR-299a-5p mmu-miR-7239-3p mmu-miR-760-3p mmu-miR-342-3p mmu-miR-1962 mmu-miR-1928
